Organism: Homo sapiens
Source: Harmonizome dataset PFOCR Pathway Figure Associations 2023
Set type: pathway

Genes (9):
CD14, JUN, LTA, TLR1, TLR2, TLR4, TLR5, TLR6, TLR9

Gene list: PMC2721377__F1
Molecular toll-like receptors (TLRs) of the human gastrointestinal (GI) tract which act as sensors and are the first responders in the major pathway by which the immune system detects infection or damaged tissue (Pathway Figure Optical Character Recognition, )
Study: PMC2721377
Link: https://pfocr.wikipathways.org/figures/PMC2721377__F1.html
